Organism: Aspergillus nidulans FGSC A4
Source: Gene Ontology annotations
Aspect: molecular function
Evidence codes: IBA biological aspect of ancestor; IEA electronic annotation

Genes annotated directly (2):
- bna5-2: enables, IBA; IEA
- bna5-1: enables, IBA; IEA

GO term: kynureninase activity
Catalysis of the reaction: L-kynurenine + H2O = anthranilate + L-alanine + H+. Also acts on 3'-hydroxykynurenine and some other (3-arylcarbonyl)- alanines.
Identifier: GO:0030429
Parent terms: is a hydrolase activity, acting on carbon-carbon bonds, in ketonic substances
